Gene list: PMC4166715 F4
Species: Homo sapiens
Database: Enrichr library PFOCR Pathways 2023
Study: PMC4166715
Set type: genes read from a pathway figure of a published paper
Resource: https://pfocr.wikipathways.org/

Genes (24):
- VEGFA (vascular endothelial growth factor A)
- HIF1A (hypoxia inducible factor 1 subunit alpha)
- RRAGC (Ras related GTP binding C)
- PRKCG (protein kinase C gamma)
- EIF4EBP1 (eukaryotic translation initiation factor 4E binding protein 1)
- PIK3CB (phosphatidylinositol-4,5-bisphosphate 3-kinase catalytic subunit beta)
- RRAGD (Ras related GTP binding D)
- PDPK1 (3-phosphoinositide dependent protein kinase 1)
- RPS6 (ribosomal protein S6)
- TSC2 (TSC complex subunit 2)
- PIR (pirin)
- RICTOR (RPTOR independent companion of MTOR complex 2)
- IRS1 (insulin receptor substrate 1)
- PRKAA2 (protein kinase AMP-activated catalytic subunit alpha 2)
- IGF1R (insulin like growth factor 1 receptor)
- RRAGB (Ras related GTP binding B)
- MTOR (mechanistic target of rapamycin kinase)
- RRAGA (Ras related GTP binding A)
- TSC1 (TSC complex subunit 1)
- PTEN (phosphatase and tensin homolog)
- SET (SET nuclear proto-oncogene)
- BRAF (B-Raf proto-oncogene, serine/threonine kinase)
- PIK3R3 (phosphoinositide-3-kinase regulatory subunit 3)
- RHEB (Ras homolog, mTORC1 binding)
